Organism: Mus musculus
Source: CellMarker 2.0
Tissue: Prostate
Condition: normal

Marker genes (2):
- Tgm4 (transglutaminase 4 (prostate)): experiment (PMID 32915138)
- Msmb (beta-microseminoprotein): experiment (PMID 32915138)

Cell type: Distal cell, Prostate
Papers: A single-cell atlas of the mouse and human prostate reveals heterogeneity and conservation of epithelial progenitors. eLife 2020 (PMID 32915138)
